cleft lip
Rattus norvegicus, Rat Genome Database disease ontology annotations

An orofacial cleft that is characterized by a congenital defect in the upper lip where the maxillary prominence fails to merge with the merged medial nasal prominences.

Identifier: DOID:9296
Synonyms: cheiloschisis; Cleft Lips; Cleft lip with or without cleft palate; complete unilateral cleft lip; Harelip; hare lip
Parent terms: is a orofacial cleft; is a Mouth Abnormalities; is a lip disease
Child terms with annotated genes: popliteal pterygium syndrome (3); Van der Woude syndrome (4); Rapp-Hodgkin syndrome (1); EEC syndrome (2); Peters plus syndrome (1); orofacial cleft 11 (1); ankyloblepharon-ectodermal defects-cleft lip/palate syndrome (1); uveal coloboma-cleft lip and palate-intellectual disability (1); cleft palate, cardiac defects, and intellectual disability (1); Larsen syndrome (4); Kapur-Toriello Syndrome (1); Cleft Lip with or without Cleft Palate, Nonsyndromic, 7 (1); BILATERAL CLEFT LIP (13); Cleft Lip with or without Cleft Palate, Nonsyndromic, 8 (1)
Evidence codes: ISO sequence orthology; ISS sequence or structural similarity

Genes annotated directly (56):
- Abca4 (ATP binding cassette subfamily A member 4): ISO from CTD PMID:20436469
- Adamts20 (ADAM metallopeptidase with thrombospondin type 1 motif, 20): ISO from OMIA PMID:13875838
- Aff3 (ALF transcription elongation factor 3): ISO from ClinVar PMID:25741868
- Bhmt2 (betaine-homocysteine S-methyltransferase 2): ISO from CTD PMID:21254359
- Bmp4 (bone morphogenetic protein 4): susceptibility, ISO PMID:18771417; ISO PMID:23227324
- C2cd3 (C2 domain containing 3 centriole elongation regulator): ISO from ClinVar PMID:25741868
- Cdh1 (cadherin 1): ISO from ClinVar PMID:25741868 | susceptibility, ISO PMID:15831593
- Cecr2 (CECR2, histone acetyl-lysine reader): ISO from ClinVar PMID:25741868
- Chd7 (chromodomain helicase DNA binding protein 7): ISO from ClinVar PMID:16400610
- Fgf1 (fibroblast growth factor 1): ISO PMID:24613087
- Fgf10 (fibroblast growth factor 10): ISO from CTD PMID:17963255
- Fgf2 (fibroblast growth factor 2): ISO from CTD PMID:17963255
- Fgf3 (fibroblast growth factor 3): ISO from CTD PMID:17963255
- Fgf7 (fibroblast growth factor 7): ISO from CTD PMID:17963255
- Fgf8 (fibroblast growth factor 8): ISO from CTD PMID:17963255
- Fgf9 (fibroblast growth factor 9): ISO from CTD PMID:17963255
- Fgfr1 (Fibroblast growth factor receptor 1): ISO from CTD PMID:17963255; ISO PMID:24613087; ISO from ClinVar PMID:25741868
- Fgfr2 (fibroblast growth factor receptor 2): ISO from CTD PMID:17963255
- Fgfr3 (fibroblast growth factor receptor 3): ISO from CTD PMID:17963255
- Gdf6 (growth differentiation factor 6): ISO PMID:18716610
- Hcfc1 (host cell factor C1): ISO from ClinVar PMID:25741868
- Irf6 (interferon regulatory factor 6): ISO PMID:12219090; ISO from CTD PMID:17041601; ISS from MouseDO
- Kif7 (kinesin family member 7): ISO PMID:26602496
- Mafb (MAF bZIP transcription factor B): ISO from CTD PMID:20436469
- Mid1 (midline 1): ISO from ClinVar PMID:17221865
- Mn1 (MN1 proto-oncogene, transcriptional regulator): ISO from ClinVar PMID:25741868
- Msx1 (msh homeobox 1): ISO PMID:12807959
- Mtfmt (mitochondrial methionyl-tRNA formyltransferase): ISO from ClinVar PMID:22499348
- Mthfd1 (methylenetetrahydrofolate dehydrogenase, cyclohydrolase and formyltetrahydrofolate synthetase 1): susceptibility, ISO PMID:25129243
- Mthfr (methylenetetrahydrofolate reductase): ISO from CTD PMID:16470725 | susceptibility, ISO PMID:27387868
- Mthfs (methenyltetrahydrofolate synthetase): ISO from CTD PMID:21254359
- Mtr (5-methyltetrahydrofolate-homocysteine methyltransferase): ISO from CTD PMID:21254359
- Myc (MYC proto-oncogene, bHLH transcription factor): ISO from CTD PMID:24859337
- Nectin1 (nectin cell adhesion molecule 1): ISO PMID:10932188
- Nog (noggin): susceptibility, ISO PMID:25339627; ISO PMID:25704602
- Nos3 (nitric oxide synthase 3): ISO from CTD PMID:21254359
- Ofd1 (Ofd1 centriole and centriolar satellite protein): ISO from ClinVar PMID:25741868
- Pomt1 (protein-O-mannosyltransferase 1): ISO PMID:18640039
- Ptch1 (patched 1): ISO from CTD PMID:16405370
- Rab3gap2 (RAB3 GTPase activating non-catalytic protein subunit 2): ISO from ClinVar PMID:25741868
- Rac1 (Rac family small GTPase 1): ISO from ClinVar PMID:25741868
- Ror2 (receptor tyrosine kinase-like orphan receptor 2): ISO from ClinVar PMID:25741868
- Runx2 (RUNX family transcription factor 2): ISO from ClinVar PMID:10545612
- Sdc2 (syndecan 2): ISO PMID:18716610
- Slc19a1 (solute carrier family 19 member 1): ISO from CTD PMID:21254359 | susceptibility, ISO PMID:18797703
- Slc2a1 (solute carrier family 2 member 1): ISO from ClinVar PMID:10980529
- Smchd1 (structural maintenance of chromosomes flexible hinge domain containing 1): ISO from ClinVar PMID:25741868
- Spry2 (sprouty RTK signaling antagonist 2): ISO from CTD PMID:17576140
- Sptan1 (spectrin, alpha, non-erythrocytic 1): ISO from ClinVar PMID:25741868
- Srcap (Snf2-related CREBBP activator protein): ISO from ClinVar PMID:25741868
- Srd5a2 (steroid 5 alpha-reductase 2): ISO from ClinVar PMID:1406794
- Sumo1 (small ubiquitin-like modifier 1): ISO from CTD PMID:16990542
- Tcn2 (transcobalamin 2): ISO from CTD PMID:16470748
- Tlk2 (tousled-like kinase 2): ISO from ClinVar PMID:25741868
- Tp63 (tumor protein p63): ISO from ClinVar PMID:10535733; ISO from CTD PMID:16688749
- Tyms (thymidylate synthetase): ISO from CTD PMID:21254359

Genes annotated directly: ISO from ClinVar (5):
- Plekha7 (pleckstrin homology domain containing A7)
- Ntn1 (netrin 1)
- Esrp2 (epithelial splicing regulatory protein 2)
- Arhgap29 (Rho GTPase activating protein 29)
- Plekha5 (pleckstrin homology domain containing A5)

Shown not to apply (1):
- Mthfd1 : no association, ISO PMID:18261183

Further genes annotated to more specific terms (22):
- B3glct (beta 3-glucosyltransferase)
- Cacna1c (calcium voltage-gated channel subunit alpha1 C)
- Cacna1e (calcium voltage-gated channel subunit alpha1 E)
- Camk2a (calcium/calmodulin-dependent protein kinase II alpha)
- Cfap57 (cilia and flagella associated protein 57)
- Chst3 (carbohydrate sulfotransferase 3)
- Chuk (component of inhibitor of nuclear factor kappa B kinase complex)
- Ctnnd1 (catenin delta 1)
- Ddx3x (DEAD-box helicase 3, X-linked)
- Flnb (filamin B)
- Gja1 (gap junction protein, alpha 1)
- Grhl3 (grainyhead-like transcription factor 3)
- Grin2b (glutamate ionotropic receptor NMDA type subunit 2B)
- Gzf1 (GDNF-inducible zinc finger protein 1)
- Hoxc13 (homeobox C13)
- Kmt2d (lysine methyltransferase 2D)
- Meis2 (Meis homeobox 2)
- Ripk4 (receptor-interacting serine-threonine kinase 4)
- Tmco1 (transmembrane and coiled-coil domains 1)
- Tox3 (TOX high mobility group box family member 3)
- Yap1 (Yes1 associated transcriptional regulator)
- Zfhx4 (zinc finger homeobox 4)
